Organism: Drosophila melanogaster
Source: TFLink, small- and large-scale evidence (part 2 of 2)

Targets, continued:
PIG-B, aay, GstE1, Mnn1, hoe2, JhI-26, Acox3, Nup37, CG12935, NFAT, CG15120-RA, CG1737, RpL40, Smox, CalpB, Hecw, ppk12, Manf, Sym, CG31798, LamC, Pkn, Akr1B, CrebA, CG32638,
l(2)k09022, Dek, CG2611, mRpL2, stwl, CG4896, CG42489-RB, RpS27A, Mst85C, CG15717, Arms, eIF2Bepsilon, Fnta, Boot, CG31809, CG5934, CG15386, jvl, CG30428, subdued, PAN3, AANATL2, Drsl6, Mgat1, Rab23,
papi, heph, CG16972, hpo, Sc2-RA, CCT7, frj, CG1943, ClC-b, CG9795, tacc, BcDNA, CG5134, CG6607, Sgs5, rho-7, RpS15, pasi1, CG6333, CG10395, robo1, CG2907, CG3308, aqz, RpL5,
CG32647, CG15098, CG11052, Snx21, RecQ4-RA, CG11109, alpha-Est2, Uev1A, boca, CG17568, Myb, dtn, Pld, CG42806-RB, CG17219, Kap3, CG3277, CG34033, CG9626, CG18547, Dyrk2, betaggt-I, mbc-RA, sro-RA, VhaAC39-1,
IRSp53, CG14438-RB, Asx, CG10874-RB, Afg3l2, Kank, Rnf146, CG3226, mthl3, cert, Rnp4F, alpha-Man-Ib, Usp16-45, sqd, HPS4, Regnase-1, Mad, Lgr1, CG13560-RA, CG17002, Synd, Syx18, EMC2B, Hsc70-3, Oga,
CG5273, Exn, Ubi-p5E, Cnot4, HSPC300, unc, CG10631, CG31211, sina, RanGAP, Dab, sotv, CG11883, tweek, foxo, Caf1-180, IM18, Prosbeta1, scyl, CG42388-RF, Sirt2, Gel, ATPsynbeta, PGRP-LB, Coa8,
CG6891, Syn1, koko, sda, Tasp1, emp, toy, CG16711, Alg3, Cyp6d2, Hers, dbe, CG14965, Rae1, SelR, crc, Pgi, ScsbetaA, Hsp22, brat, Jupiter, CG33047, His3.3A, plu, CG6231,
tamo, CG31810, Trs23, CG3376, CG13667-RB, atos, CG32782-RC, CG7707, CG12236, l(2)SH0834, CG6766, CG9332, Ets96B, CG13658-RB, CG10337, Tlk, CenB1A, Nup43, raskol, CG30491, Tgt, CG33691-RB, CG32409, CG42568, CG8726,
ABCD, Pi3K21B, CG8003, Prp8, gce, Pka-C1, CG3698, shrb, Stt3A, ms(3)K81, emc, px-RC, toc, Nipped-A, Tsp96F, Tl, RpS17, CG4592, wun2, CG14339, dbo, GstD1, RanBPM, CG10431-RA, fz4,
CG12929, CG44088, Git, Caf1-180-RB, l(3)80Fg, BthD, CG46312, Mettl3, Nsf2, Mmp1, E(spl)mbeta-HLH, robls54B, Cul4, Pp1alpha-96A, CG5056, Unc-115a, gs, Orct, RpL27A, ppk29, KrT95D, Pde11, CG16903, CheB42c, CG11180-RA,
tsh, B4, CG32625, Cdc7, CG10283, CG5068, CG7272, Polr3A, AQP, Sam-S, Tollo, CG32473, CG8173, CG9986, ND-AGGG, magu, Stip1, Bmcp, kuk, CG1103, CheB38c, VhaM9.7-b, Vti1a, Nxf3, SF1,
RpL27, fz2, ND-MLRQ, qsm, Cyp12e1, CG12848, CG3358, CG42750, Ntmt, Ntan1, Tm1, zetaCOP, dmGlut, Gclm, ine, CG6984, CG17816, Sgsf, CG14767-RB, CG2147, TM9SF2, Ltn1, sky, Srp14-RB, Kif3C,
RpS27, CG13511-RA, COX6B, sima, pigs, twin, jumu, Hus1-like, prominin-like, Gk2, cype, CG33170-RA, pdgy, CG10747, ptc, bonsai, CG15133, CG32813, SsRbeta, Dp, ArgRS-m, CG42389-RG, CG43759, Oatp30B-RC, CG7530,
Cirl, CG31626-RB, CG3764, CG32264-RB, shg, RpL15, CG31063, gek, CG3829, olf186-M, Sik3, CG9896, Pino, RpS30, ftz-f1, Nup93-1, CG5001, shot, CG42536-RA, ACC, glec, Dp1, CG9674, egl, Tret1-1,
hang, Pez-RA, CG13658, CG34398-RA, cathD, Tsp42Ee, aux, RhoGAP93B, CG11779-RB, CG10949, CG1620, pum, Agpat2, RfC38, Not1, gudu, Pu, CCAP-R, Rhp, pll, dod, CG3919, CG4995, PolD1, isoQC,
CG3038, CG2807, Aldh-III-RE, CG14440, Rab21-RC, armi, Myc, CG12617, CG12986, CG15199, Pax, CG12091, CG12159-RA, CG12730, Reg-5, RpL28, CG8810, SkpB, path, Teh1, CkIIbeta, Atg1, ND-MWFE, E2f1, rgr,
smp-30, Sumo, Sodh2, mnb, net, CG11980, Cep164, CG10431, Spase12, toe, Drat, CG6106, a, yem, ckn, Psf3, CtsK1, Mkp3, Prp38, CG42353, CG17270, CG8677, CG32452-RB, cry, CG12384,
CG10602, Rheb, CG6689, Nipped-B, Sec31, CG10854, bur-RA, CG14982, RpS14a, HDAC4, CG18213-RB, CG7744, CG17574, Pcyt1, CG7049, Pif1, PhKgamma, shi, Rab21, egg, tefu, Bub1, EndoA, Rab40, swm,
BOD1, CG42810, robo-RB, S6KL, Sfp23F, CG9577, Rbp2-RB, His3, RapGAP1, CG13088-RA, CG18135, eIF2Bbeta, Pef, peb, CG5364, sNPF-R, p120ctn-RA, Fis1, Plc21C, RpS21, CG10338, MED8, CG17681-RA, Polr1H, REG,
pain, CYLD, Argp, Rassf, Ald1, Rpt4, woc-RB, pns, CG31522-RD, CG42671, CG44194, tth, CG17597, Wee1, CG11474, Mbs, Thor, Hmg-2, TTLL4A, SLIRP2, EMC10, CG11367, CG32547, sgg, ATPsynC,
CG33272, cyc, YL-1, Blos4, Brd8, Tsp29Fa, CG5676, prd1, Irk1, Zip99C, Sgs7, Eip63E, CG9932, Grp170, RhoGAP92B, CG12643, CG15561, CG14650, mim, CG42321-RH, CG31530-RA, Naxd, Mdh1, sced, sty,
Reps, lost, Atg5, Or71a, norpA, AsnRS, CG12310, Lpin, rost, Rgl, eEF1gamma, CG1572, PRAS40, Pfrx, CG32982, spri, Tsp42Ei, CG11030, Dr, CG10137, Synj, CG9798, dgo, WASp, Usp15-31,
CG12863, CG9281, CG32920, Imp, Gp93, rhea-RA, RalGPS, aus, lectin-28C, nop5, Trl, Actn3, Cyp12c1, CG43324, CG2225, Drp1, mrt, mask, Rh5, HDAC4-RB, CG5953, CG5275, wnd, CG34015, 0670,
RpL34b, pes, CG12991, CG8834, dbeta3GnT, RpS3A, CG8500, snRNP-U1-C, Tim10, trio-RE, nrm, CG33635, Mpcp2, mEFTs, Herc4, Hydr1, ATPsynE, sol, mRpL17, CG8034, CG15715, c(3)G, Gmap, RpS20, pkaap,
Sema2b, Tak1, Slc25A46a, CG3223, CG34359-RC, CG18428-RA, MED4, CG43083, MESR4-RB, Ankle2, CG8460, Sema2a, Bhmt, alpha-Catr, CycD, CG2841, ps-RK, CG3847, Cth, tex, RpL36, Optix, CG6701, eIF5B-RB, CG31141,
5-HT2-RB, CG42564, SdhB, Rcd-1, RhoGAP71E, Pgant1, CG4267, Nt5b, Sara, Polr2I, Mgat2, Chrac-16, sli, capt, CG16896, Spt7, CG7458, stil, CG16953, roq, CG3548, sgll, CG4294, Tim17b, nrv2,
Hr4, dsx, Taf2, CG7991, Spn-RA, Tsp66E, RpL37-1, CG43736, CG3662, CG14085, UQCR-6.4, dro6-RA, Cyp6a9, Pal1, CG32541-RA, CG10527, CG40045, CG14235-RA, scf, CaMKII, alpha-catenin-related-RA, jub, mei-P22, spoon, sra,
CG30414-RA, gfA-RA, CG13560, sand, CG1571, CG2059, HIP-R, pzg, CG9356, CG3655, CG5726, roh, Taf7, lin-52, Ehbp1, rogdi, rdgB, CG5828, Ccdc114, Ntl, bowl, SREBP, Lasp, Bacc, CG14478,
Nrt, Rpt6, CG4496, CHES-1-like-RB, CG43083-RA, Sfxn1-3, pit, RpLP0-like, Snp, tkv-RA, 14-3-3epsilon, CG3862, Vps13B, Syn2-RE, msi, shn-RC, SelG, kel, Hs2st, CG8187, GMF, CG14408, Mef2, CG31041-RA, CG33303-RA,
Orc5, CG6654, Actn, tea, dor, Akap200, Zif, CG11353, CG13501, Hsf, ninaG, CG4332, AnxB11, CG15365, CG6418, Lipt1, CG6928, CG31232, Cdk9, CG10359, Trf2, HP1D3csd, CG12123, CG15465, Cat,
dnr1, E(bx), DIP1-RB, stc, CG13326, CG6479, SF2, CG17754-RA, CG17689-RA, CG10175, EDTP, CG8915, CG5853, trc, l(2)dtl, AlstR-RB, Meltrin, Rab32, CG33558-RA, CG12769, pigeon, CG10600, Ctr1A-RA, loco, Sans,
Rab5, CG11700, CG43102, GstE3, CG12121, CG10184, CanB2, mkg-p, CG33981, Socs16D-RA, CG9067, neb, wde, CG1910, CG8547, Sgf29, fog, gry-RB, l(2)k09913, RpL12, FoxK, CG8675, Strn-Mlck, Vti1b, U2A,
Wsck, Ttc7, oaf, rut, aos, CG5767, VhaPPA1-1, CG13531, CG13004, a6, zormin, CG1671, Np, PIG-Wb, CG3091, myo, vih, BcDNA.GH08789, CG4174, cg, Su(var)2-HP2, Lnk, ringer, Ir60b, Trpm,
Slh, Msp300, cv-2, RIOK2, fs(1)K10, Unc-76, CG3529, CG10863, be, mad2, Cals, Cyp6a20, CG4049, cass, Tob, Syt14, eIF3i, vsg, Rrp5, PolrMT, CG3420, CG3168, CG4119, CG31436, CG30015,
RpS29, fab1, CG11859-RA, CG5569, Bdbt, CLIP-190, CCT5, l(2)34Fd, pita, CtBP, GAPcenA, TfIIS, CG33960-RB, CG14610, lmgA, eIF3d1, CG34126, U2af38, sei, CG33298, Der-2, ASPP, kune, CG10877, SkpA,
CG17786, CG32377-RA, CG9864, CG33138-RA, PolI, CG5886, Sting, CG18428, Nopp140, Tsen34, CG32194, IKKepsilon, CG13088, CG14480, HisT, VhaAC45, CG6293, dmpd, Ns1, CG30427-RC, CG7737, CG8671, Tgi, EloB, Cdk1,
PCNA, WDR79, Csk, tws, CG11456, Idh3b, Vsx1, c(2)M, Picot, gce-RA, GstE12, lgs, cindr, Cdc5, MED1, colt, unc-13-RB, CG5346, CG5381, DNAlig3, FER, SmD3, msn, Hexo2, timeout,
ArfGAP3, tkv, RhoGAP18B, sick, CG42354, CG18659, Hsp67Bc, CG8841, CG33635-RA, eIF4H1, Ndfip, L2HGDH, drongo-RC, CG41099, Mitf, Gfat1, plum, IleRS, cpo, MED21, spen, crok, Hs6st, sdt, stl,
Prx2, Sema1a, CG10512, CG12929-RA, sog, CG13185, Scsalpha2, Dgkepsilon, CG18815-RA, CG5986, Mtmr6, Ptp4E-RC, pths, MtnA, Tis11, EMC4, bsk, mthl10, unc-5, Hrs, CG15533, CG10898, CG11699, CG31763-RA, CG46306,
shv, Eip74EF, GEFmeso, MCPH1, comm, awd, CG32679, vas, CG14710, Setd3, CG14762-RA, Pura, CG3163, CG3770, MED26, arm, CG1074, CG43191, Rm62, gpp, ND-20, sm, Capr, fry, CG13101,
CG9008, CG13784, Cdep, lig, Gnpat, CG15356-RA, Rif1, CG11885, CG16798, HisCl1, put, AnxB10, CG34192-RA, Tektin-C, CG34005, CG11406, CG13698, CG11537-RA, PpV, Lrch, RagC-D, Fatp1, CG14207-RA, JTBR, klu,
Trf, otk, CG14464, CG44006, CG6178, dwg, Nrg, fs(1)Yb, CG5885, ytr, Duba, CG15482, CG13994, l(3)82Fd-RM, Ac13E, ubl, nclb, ras, step, ATP8A, betaTub56D, CG10738-RA, unc-4, Lrp4, CG32549-RA,
ATP8B, CG1236, CG32626-RD, pxb, dikar, RpL13A, eEF1beta, bug, Sema5c, wech, SKIP, Brr2, Clic, M1BP, Fit1, syndapin, Coq9, Abp1, Prp4k, wuho, CG33144, cib, Ufl1, Aldh7A1, L,
udd, Vha100-2, Amun, fs(1)N, CG32264, Btk, garz, ctp, Cpr62Ba, MED25, trio-RA, aop, PGRP-LC, Ada2a, katanin-60-RA, CG7627, geko, Deaf1, Cypl, ova, CG9380, hoe1, IntS3, CG11873-RA, AstC,
Fas1, ATPsyngamma, RpL32, spirit, GYC, l(1)G0196, gh06087, CG15390, FASN1, CG17019, ClC-c, Prx6c, Asap, CG12224, RpL4, CG1578, CG11151, sage, Vps37B, Gbeta13F, mus302, beta-PheRS, CheB93b, Wdr37, SLC5A11,
Dcr-2, CG10026, rols, Jon65Ai, CSN4, ctrip, Pex16, CG3651, CG2993, CG12929-RB, Sod1, Sbds, mthl15, RpL7A, sro, CG7110, MED19, Ak6, nxf4, Rs1, daed, Desat1, c11.1, CG15747, l(3)82Fd-RQ,
Su(H), Uch-L5, CG9302, CG14647, aru-RA, Nadk2, Cln3, hid, Tep2, CG32365, CG14864-RA, apt-RB, kst, ZnT63C, Tango14, CG4318, oys, CG31064-RE, PolE1, KCNQ-RE, CG9119, Sf3b2, shd, p38b, CG10175-RC,
CG32579, drm, Flad1, Ifrd1, CG12010-RB, osi, Invadolysin, CG11777-RA, CG31522, Rrp45, Rdh1, mirr, Axn, mfas-RK, tacc-RA, CG14609, CG16971, Daao1, trol, CG41128, Rrp6, CG7914, mfas, CG10209, CG8613,
CG44325, TfIIA-S, BcDNA:LD21794, CG11777, PKD, Rala, Ip259, Plod, mbl, COX7A, Asph, CG3626, Vha36-1, Dmtn, omd, CG5004, Usf, CG2082, CG31710, CG33941, Caf1-105, CG16718-RB, Cad88C, RecQ4, msl-2,
CG14589-RA, Hipk, bdg, l(3)07882, Lnpk, whd, CG30089, eIF4G1, CG13514, arr, CG13511, Oatp30B, CG15744-RA, CG31122, Cipc, Rtf1, Raf, CG31149-RA, CG12520, CG9945, CG42497, CG7139, Syx7, CG10621, Rho1,
Hr38, CG30020, CG14186, Tmhs, Mccc1, fzy, Ppcdc, CG13516, Arc42, Magi, Drak, CG7879, CG5359, TppII, tacc-RE, Smyd4-4, Kpc1, CG7582, Gug, CG3902, Ssl1, Slu7, CSN3, edl, tapas,
Kr-h2, apolpp, Stoml2, CG2218, dob, lincRNA.331, His2Av, drongo, Eglp1, Cndp2, Cyfip, Gclc, CG2260, Cpsf73, CT19744, CG15601, Or67b, Hsp60A, CG17841, CG17544, CG42709, dac, Pih1D1, CG15814, CG42813-RA,
CG11089, CG31279-RB, CG34352-RA, krz, kraken, Golgin97, Galk, nac, CG3603, GlcAT-I, CG7785, Art7, TRAM, AMPdeam, CG33977-RA, dup, Gnf1, Hmgcr, CG11275, pst, CG8195, c12.1, CG31038-RC, Ero1L, Mat1,
SdhC, Arpc1, ETHR, Jheh2, alpha-Man-IIb, bnl, eEF2, disco, moody, Pngl, pippin, CG17625, CG3500, qm, pod1, CG11658, CG30289, D1, nuf, Dhx15, arx, scb, Remo, Pyroxd1, CG1316,
TM9SF4, CG7606, mus312, CG32043-RC, cta, rdgBbeta, CG2641, CG14353-RA, ex, Pep, DCP1, CG17985, Mbs-RA, CG14182, CIAPIN1, Snap24, CG3036, tub, CG8026, Cad99C, RpL18, ana2, nonA, CG2656, CG40045-RA,
Calr, Ncc69, Mvl, CG10186-RA, adp, CG14966, ec, Septin1, Afti, BBIP1, jing, yps, CG42542, CG13751, Sry-delta, CG7739, mtSSB, Ubc10, Lk6, Polr2D, Tie, bbc, CG32270-RA, CG9331, HtrA2,
stai, CG12159, nolo, Pym, Gs1, CysRS, Socs16D, tsl, CG11870-RC, CSN8, CG14545, da, LPCAT, Swt1, heca, CG30346, AP-1gamma, CG42535-RA, GATAd, cdi-RA, SK, Akt, CstF64, SMC1, Aprt,
inc, Ada, Vha55, Nadk1a, Sec63, CG6287, rho, RhoGAP18B-RD, Gli, Dis3, OstDelta, Zcchc7, Nt5c, Etf-QO, Hmgs, MED9, Tudor-SN, Cdk2, bbc-RB, CG10646, CG1809, stau, CG9902, CG11523, Pbp49,
CG3726, Hel89B, obe, Vps13, Nse1, CG4282, RpS2, chm, CG32473-RC, Rpt2, CG32767, p8, mRpL47, Cad87A, EcR, BBS1-RA, Cortactin, Pig1, rg, CG10413, retm, srw, Hacl, Cul5, Lrr47,
inv, ImpL2, Zasp52, HDAC6, CG8478, ogre, Alg13, CG4607, Not1-RE, Slmap, Polr2F, drl, fray, CG13004-RA, Ire1, Mob2, Cdc42, htt, Smr, Acyp2, mei-W68, Pez, mthl1, nopo, Ak1,
CG12065, CG8788, Su(dx), Spase22-23, l(3)82Fd-RB, Trxr1, mdcds_23070, lectin-22C, Sema1b, if, CG15335-RB, CG8185, CG13086, CG14414, Sfxn2, ball, Obp99b, Dyb-RC, CG33484-RA, CG8366, SdhD, Oda, CAH3, Srg3, alphaSnap,
pall, PIG-T, fand, Mrp4, Krn, Sf3b3, CG42268, cmet, qkr58E-2, Rbp1-like, Fer2LCH, CG34279, MRP, CG11436, CG31183, Nuak, CG13506, rump, Alp12, tun, Vsx2, ush, Trf4-1, Nf-YA, CG4286,
CG14207, Ror, Usp10, RNASEK, Rab2, CG13377, Osbp, Inx3, GramD1B, disco-r, Rel, RpLP0, Tpi, waw, eIF5B, CG7518, glob1, Atf-2, Vha68-2, Hsp83, RpL23, hdly, Aats-lys-RC, CG14232, Glos,
CG18135-RD, nkd, ana3, ttk, Nup35, Su(var)3-9, Non1, CG12128, Ric, lark, CG13344-RA, Mov10, BBS1, Orc4, mtgo, srl, CG42676, Zpr1, CG2852, regucalcin-RD, CG13177, Jarid2, Ets21C, Tep3, CG32700,
Tim23, Pdk1, CG8642, Pex14, bves, mRpS26, mts, CG6023, CG42307, sicily, Rack1, Rift, CG13631, Arf4, RecQ5-RB, CG10737, qkr58E-1, TepIV-RA, CG31928, CG34005-RA, mEFTu1, egh, PDZ-GEF, RpS25, eIF3a,
Kdm4B, Adk2, Roc2, CG8908, EloA, CG31064, yellow-g-RA, Grip71, scramb1, CG10984, CG43121-RA, sno, Hsp23, Rab14, CG34346-RD, Arl4, CG7484, mfr, ash1, CG30427, Dph4, pgant10, CG14990-RA, mth, CG9915,
ATPsynB, fbp, CG34126-RB, CG32813-RE, Ripalpha, CG8617, InR, CG7878, sba, CG10344-RA, eyg-RA, Mgstl-RA, ApepP, Gpat4, Top1, CG31370, tau, CG12025, Hsc70-4, CG8281, CG32306-RD, PolA2, mdu, tyf, CG3408,
superdeath, wgn, dpr1, frtz, SmydA-9, dsd-RA, Shc, CG9406, CG17090-RA, CG34033-RA, lbk-RA, CG3566, CG2972, Hsp110, CG9920, CG2100, tral, pAbp, wkd, CG30492-RE, Pgk, CG33679, CG8814, drosha, CG14036,
CG34005-RB, CdGAPr, Tina-1, CG10660, CG32243, CG31717, atms, CG17323-RA, CG30156, mRpL53, mus301, CG10254, Vps45, Coa7, Pp1-Y1, Cyp9c1, CG11893, bru2, CG30099, angel, Atf3, Inx2, wrd, for, Taf6,
Orai, Pkc98E, Wdfy2, SWIP, fzr, snama, RpL3, plx, Sos, Gprk2, eIF6, AIMP1, sta, alpha-Cat, Sptr, Sqor, CG4269, Nufip-RA, Srp54, Lrrk, ND-B14.5A, alph, DnaJ-60, Eig71Ee, kz,
bwa, Or9a, CG34200, Spt20, SRPK-RB, CG4927, CG8001, yip2, lmgB, Nbr, CG34288, CG2975, CG13085, jog-RB, rgn, RpS7, Nct, Drice, Sgs8, eya, ReepB, CG1907, fs(1)h, tlk-RC, jagn,
N, nAChRalpha7, Arc2, Sirt1, CG10353, Alh, GrlHz, CG4069, wap, AlaRS-m, Snx3, Cpes, CG8321, CG17364, CG10462, eIF4B, CG11257, CG3808, Sec61gamma, lbk, Taf4, Hasp, CG14903, CG5510, TrxT,
HP5, S6kII, Kat60, CG8520, tou, yellow-g, twr, IntS8, Letm1, NP15.6, CG31789, Paip2, GluProRS, Arf1, CG3594, Dcps, spag, PGRP-LE, babo, Pvr-RA, Plp, mib1, CG14764-RA, mRpL34, AdamTS-A,
PyK, aralar1, CG10984-RB, fs(2)ltoPP43-RB, GILT1, apt, Alg11, BcDNA.GH02439, CG14292, Usp2, CG12237, DCTN5-p25, AP-2alpha, CG33555-RA, RpL24-like, ssp3, Trissin, Galphai, ND-13A, ire-1-RC, SamDC, Pgd, CG14764-RB, CG2116, CG32679-RA,
Mvd, wg, CG31688, Tango5, HDAC1, ClpP, CG42371, cu, Uba1, par-1, CG45218, tal-1A, Cyp6a16, CG42258, CG1607, Rab4, Hydr2, cav, CG3618, Sdc, sni, pygo, Ugalt, SH3PX1, mRpL2-RA,
CG42832, CG7166, CanA-14F, nmd, fru, CG46491, chif, baz, primo-1, Nipsnap, Hmu-RA, lolal, Snoo-RD, CG32473-RA, 128up, CG7386, Atg8a, Dolk, bora, Cht2, CG9815, Cnx99A, GlyRS, Atet, CG6191,
Mcr, Rbpn-5, Nak, mms4, Stat92E, cni, CG32017, CG8060, ScsbetaG, Nf-YB, Cyp9f2, Clamp, CG31041, rod, cwo, yata, CG46385, Set8, SC35, crq, CG3744, msi-RB, jbug, CG2909, Sirup,
CG4297, CG34398, CG33932, IntS6, Ercc1, Alg1, Ip6k, CG1146, itpl1, CG11414, CG7943, Nup205, EMC5, Lsd-2, Srp14, Strica, CG34290, CG11723, Caf1-105-RA, CG31176, CG30380, hep, Cam, kermit, CG17111,
zfh2, Gadd45, ics, Fancm, Mhcl, GstE10, CkIalpha, MAPk-Ak2, CG12214-RB, eEF1delta, NLaz, Rab6, Gapdh2, CG15120, CG7966, Grip84, Dyb, CG14481, galectin, cana, Ctr1A, rin, BcDNA.GH04922, bi, CG31493,
CG5149, Rab4-RB, Aats-gly-RB, wol, CG31367-RA, stv, CheB93b-RA, Art4, CG9114, Cmpk, CG2519, l(2)tid, ranshi-RA, bab2, CG11983, CG4839, Sras, dm1, Ptp4E, CG42260, Prosbeta5, CG10405, E2f2, CG33260-RB, tna-RB,
CG12676-RA, CG14079, CG6225, Tsp86D, CG3085, Rip11, CG13384-RF, blot, SLC22A, Polr2K, Scgbeta, Rchy1, Hsp26, jar, Mal-A5, CG34376, vimar, Cpsf160, Amph, CG42535, eIF3e, bol, Fuca, hay, msb1l,
PDCD-5, rempA, CG2921, btsz, CG31381-RA, Mnt, kn, Sap47, CG42460-RA, CG7382, ND-51, RpS19a, CG4293, Ace, hook, nemy, His4:CG31611, CG15514, CG11530, dlg1, GABPI, lncRNA:CR32368, Fkbp59, Mgstl, bigmax,
Tet, Usp7, Ark-RB, RpL35-RA, gny, Tdg, CG15025, CG32685-RC, CG6465, bbg-RC, prel, pnr, ND-39, Grasp65, tinc, Kdm3, Ubc6, Adsl, SF1-RA, Itpr, EMC6, CG6700, IPIP, CG34339-RB, Mob4,
CG6482, CG5167, ppan, RpL41, UGP-RE, CG10650, CG31886, IP3K1, cic, D19B, CG11935, Sec13, dgt6, CG8249, vtd, anne, CG4036, CG10311, CG14778, nero, Cyt-b5-r, CG11776-RA, CG31123, CG13551, ND-49,
CG33111, yuri, CG4820, SCaMC, PRL-1, Shmt, by, CG46310, CG14314, CG5254, stai-RB, Drep1, CG40451-RA, Gnpnat, CG8008, mfas-RO, CG1172, Dpm3, CG10999-RB, Tsc1, SNRPG, CG5708, Polr2A, bcd, IntS11,
Ras64B, psidin, Sin3A, Usp12-46, CG33695, Ppt2, Zn72D, krimp, CG11617, emb, mys, CG1637, Kdm2, kay, kek4, CG10232, Nost, CG1275, Pex1, MFS3, beta-Spec, t-cup, SRPK, Hr39, Fen1,
MED15, CG4151, Gyc76C, Glo1, Drep4, pnt, CG15528, vls, AGO1, Fam92, CG11638, mld, CG32473-RB, Glys, ocm, Naa40, fwd, CG7402, cerv, CG15082, Hnf4, Vav, Ars2, CG3364, beta-Man,
spg, CG44774, CG33017-RB, CG16888, blot-RC, dx, fbl, Gdi, ifc, exd, Tep4, noc, Srrm1, CG9875, vn, Pax-RF, CG13515, Hel25E, Mkk4, kri, vtd-RA, CG5742, Tango6, Phae1, CG32425,
Eip78C, CG17508-RA, boi, CG42524, lili, gol, Sap-r, Sply, CG18766, Rbm13, CG15822, Snx27, Creld, Dna2, spas, CG13484, RpS28b, CG2765, Nap1, MESR6, CG5026, MESK2, CG18135-RC, eRF3, aurB,
east-RB, Bcat, O-fut2, wake, Gpo1, Spf45, CG31038, Lim1, enok, CG7120, slv, CG4554, CG11071-RA, CstF50, MED20, Tailor, Gapdh1, Pka-R2, ewg, Ubr1, QIL1, CG45081, spz, Tsp26A, CG3803,
Acsl-RA, Secp43, CG42325, nuf-RB, ox

Transcription factor: Orc2 (Origin recognition complex subunit 2)
